GO Biological Process Annotations 2025
Organism: Homo sapiens
Source: Harmonizome
curated annotations of genes with biological processes

ADA, FCSK (nucleotide salvage; Any process which produces a nucleotide, a compound consisting of a nucleoside that is esterified with (ortho)phosphate or an oligophosphate at any hydroxyl group on the glycose moiety, from derivatives of it without de novo synthesis. (Gene Ontology, GO_0043173))
CCT2, CCT4, DKC1, TCP1, WRAP53 (scaRNA localization to Cajal body)
GLI3, SKI, STRA6 (nose morphogenesis; The process in which the anatomical structures of the nose are generated and organized. The nose is the specialized structure of the face that serves as the organ of the sense of smell and as part of the respiratory system. Includes the nasi externus (external nose) and cavitas nasi (nasal cavity). (Gene Ontology, GO_0043585))
ABHD16A, LYPLA2 (prostanoid catabolic process)
DUSP10 (negative regulation of epithelium regeneration)
TBX3 (follicle-stimulating hormone secretion; The regulated release of follicle-stimulating hormone, a gonadotropic glycoprotein hormone secreted by the anterior pituitary. (Gene Ontology, GO_0046884))
KIF19 (plus-end specific microtubule depolymerization; The removal of tubulin heterodimers from the plus end of a microtubule. (Gene Ontology, GO_0070462))
TTBK1 (positive regulation of astrocyte activation)
SRD5A3 (isoprenoid catabolic process; The chemical reactions and pathways resulting in the breakdown of any isoprenoid compound, isoprene (2-methylbuta-1,3-diene) or compounds containing or derived from linked isoprene (3-methyl-2-butenylene) residues. (Gene Ontology, GO_0008300))
RFT1 (glycolipid translocation; The translocation, or flipping, of glycolipid molecules from one monolayer of a membrane bilayer to the opposite monolayer. (Gene Ontology, GO_0034203))
COA8, COX17, PHB2, SPHK2 (regulation of cytochrome-c oxidase activity)
ACMSD, HAAO, KYNU (pyridine-containing compound biosynthetic process; The chemical reactions and pathways resulting in the formation of a pyridine-containing compound, i.e. any compound that contains pyridine or a formal derivative thereof. (Gene Ontology, GO_0072525))
PCDHB11, PCDHB16, TIGAR (regulation of NADP metabolic process; Any process that modulates the frequency, rate or extent of NADP metabolic process. (Gene Ontology, GO_1902031))
ADI1, APIP, ENOPH1, MRI1, MTAP (L-methionine salvage from methylthioadenosine)
TRMT1L, TRMU (tRNA N2-guanine methylation)
MRGPRX1 (response to chloroquine)
ADIPOQ, GSK3A, GSK3B, INPP5K, PPP1R3F (regulation of glycogen (starch) synthase activity; Any process that modulates the frequency, rate or extent of glycogen (starch) synthase activity. (Gene Ontology, GO_2000465))
EXOSC10, ZCCHC7 (nuclear polyadenylation-dependent CUT catabolic process)
XDH (hypoxanthine catabolic process)
ACP3, THTPA, TKTL1 (thiamine metabolic process; The chemical reactions and pathways involving thiamine (vitamin B1), a water soluble vitamin present in fresh vegetables and meats, especially liver. (Gene Ontology, GO_0006772))
CEP41, CFAP20, TTLL1, TTLL4, TTLL6, TTLL7 (protein polyglutamylation; The addition of one or more alpha-linked glutamyl units to the gamma carboxyl group of peptidyl-glutamic acid. (Gene Ontology, GO_0018095))
MTFMT (conversion of methionyl-tRNA to N-formyl-methionyl-tRNA; The modification process that results in the conversion of methionine charged on a tRNA(fMet) to N-formyl-methionine-tRNA(fMet). (Gene Ontology, GO_0071951))
PSAT1, PSPH, SERINC3, SERINC5 (proteinogenic amino acid biosynthetic process)
ACTN2, FSCN1, MTSS1 (microspike assembly; Formation of a microspike, a dynamic, actin-rich projection extending from the surface of a migrating animal cell. (Gene Ontology, GO_0030035))
NT5C, NT5M (deoxyribose phosphate catabolic process; The chemical reactions and pathways resulting in the breakdown of deoxyribose phosphate, the phosphorylated sugar 2-deoxy-erythro-pentose. (Gene Ontology, GO_0046386))
MUSK (positive regulation of protein geranylgeranylation; Any process that activates or increases the frequency, rate or extent of protein geranylgeranylation. (Gene Ontology, GO_2000541))
AK1 (ribonucleoside monophosphate metabolic process; The chemical reactions and pathways involving a ribonucleoside monophosphate, a compound consisting of a nucleobase linked to a ribose sugar esterified with phosphate on the sugar. (Gene Ontology, GO_0009161))
AANAT, ASMT (melatonin biosynthetic process; The chemical reactions and pathways resulting in the formation of melatonin (N-acetyl-5-methoxytryptamine). (Gene Ontology, GO_0030187))
FOXI3, GCM2, TBX1, TGFBR1 (parathyroid gland development; The process whose specific outcome is the progression of the parathyroid gland over time, from its formation to the mature structure. The parathyroid gland is an organ specialised for secretion of parathyroid hormone. (Gene Ontology, GO_0060017))
LIN28B, PNPT1, QKI, TENT2, ZC3H12A, ZSWIM8 (regulation of miRNA catabolic process; Any process that modulates the frequency, rate or extent of miRNA catabolic process. (Gene Ontology, GO_2000625))
